Zc3h11a (zinc finger CCCH type containing 11A)
Mus musculus, TransmiR v3, ChIP-seq

Level 1: binding at a predicted promoter (106):
mmu-mir-1190, mmu-mir-12199, mmu-mir-12200, mmu-mir-125b-1, mmu-mir-130b, mmu-mir-132, mmu-mir-139, mmu-mir-146b, mmu-mir-185, mmu-mir-188, mmu-mir-1893, mmu-mir-192, mmu-mir-1928, mmu-mir-193a, mmu-mir-194-2, mmu-mir-1942, mmu-mir-195a, mmu-mir-1963, mmu-mir-1970b, mmu-mir-204, mmu-mir-211, mmu-mir-212, mmu-mir-218-2, mmu-mir-2861, mmu-mir-301b,
mmu-mir-3060, mmu-mir-3064, mmu-mir-3065, mmu-mir-3073b, mmu-mir-3074-2, mmu-mir-330, mmu-mir-339, mmu-mir-3473c, mmu-mir-3473f, mmu-mir-362, mmu-mir-3960, mmu-mir-3962, mmu-mir-3971, mmu-mir-449a, mmu-mir-449b, mmu-mir-449c, mmu-mir-466f-4, mmu-mir-497a, mmu-mir-500, mmu-mir-501, mmu-mir-5112, mmu-mir-5113, mmu-mir-532, mmu-mir-5616, mmu-mir-5620,
mmu-mir-592, mmu-mir-615, mmu-mir-6236, mmu-mir-6352, mmu-mir-6372, mmu-mir-6376, mmu-mir-6387, mmu-mir-6409, mmu-mir-6516, mmu-mir-6537, mmu-mir-669n, mmu-mir-674, mmu-mir-688, mmu-mir-6930, mmu-mir-6936, mmu-mir-6940, mmu-mir-6945, mmu-mir-6977, mmu-mir-6986, mmu-mir-6988, mmu-mir-7006, mmu-mir-7016, mmu-mir-7025, mmu-mir-7028, mmu-mir-7044,
mmu-mir-7049, mmu-mir-7055, mmu-mir-7057, mmu-mir-706, mmu-mir-7062, mmu-mir-7066, mmu-mir-7073, mmu-mir-7084, mmu-mir-7115, mmu-mir-7119, mmu-mir-721, mmu-mir-7215, mmu-mir-7223, mmu-mir-7226, mmu-mir-760, mmu-mir-7653, mmu-mir-7655, mmu-mir-7660, mmu-mir-7665, mmu-mir-7687, mmu-mir-7688, mmu-mir-8091, mmu-mir-8099-1, mmu-mir-8100, mmu-mir-8105,
mmu-mir-8109, mmu-mir-8114, mmu-mir-8115, mmu-mir-8116, mmu-mir-9-2, mmu-mir-9-3

Level 2: binding at a promoter supported by high-throughput data (18):
- mmu-let-7a-2
- mmu-mir-100
- mmu-mir-1962
- mmu-mir-29b-2
- mmu-mir-29c
- mmu-mir-3084-1
- mmu-mir-331
- mmu-mir-6905
- mmu-mir-6907
- mmu-mir-6966
- mmu-mir-6967-1
- mmu-mir-6979
- mmu-mir-7019
- mmu-mir-7024
- mmu-mir-7053
- mmu-mir-7090
- mmu-mir-7243
- mmu-mir-7672
